Compound: Kinome_2520
Species: Homo sapiens
Database: DSigDB
Evidence: kinase inhibitor profiling, Roche panel

Targets (3):
- CDC7 (cell division cycle 7): Ki 0.398107 nM
- CDK9 (cyclin dependent kinase 9): Ki 6.30957 nM
- DYRK4 (dual specificity tyrosine phosphorylation regulated kinase 4): Ki 12.5893 nM
